Organism: Homo sapiens
Source: Probes & Drugs

Targets (18):
- ADRA2B (adrenoceptor alpha 2B): biochemical pActivity 5.42
- ADRA2C (adrenoceptor alpha 2C): biochemical pActivity 5.57
- BLM (BLM RecQ like helicase): biochemical pActivity 4.5
- CACNA1C (calcium voltage-gated channel subunit alpha1 C): biochemical pActivity 6.14
- CCKAR (cholecystokinin A receptor): biochemical pActivity 5.29
- CHRM1 (cholinergic receptor muscarinic 1): biochemical pActivity 5.17
- CHRM3 (cholinergic receptor muscarinic 3): biochemical pActivity 5.66
- DRD2 (dopamine receptor D2): biochemical pActivity 5.02
- DRD3 (dopamine receptor D3): biochemical pActivity 5.8
- FFP: biochemical pActivity 4.31
- HRH1 (histamine receptor H1): biochemical pActivity 4.96
- HTR2C (5-hydroxytryptamine receptor 2C): biochemical pActivity 5.64
- HTR3A (5-hydroxytryptamine receptor 3A): biochemical pActivity 5.58
- KMT2A (lysine methyltransferase 2A): biochemical pActivity 4.4
- MAOA (monoamine oxidase A): biochemical pActivity 5.66
- MEN1 (menin 1): biochemical pActivity 4.4
- NR1I2 (nuclear receptor subfamily 1 group I member 2): biochemical pActivity 4.57
- OPRD1 (opioid receptor delta 1): biochemical pActivity 5.66

Compound: PIRENOXINE
